Fhod1
Mus musculus, miEAA, miRTarBase mature

microRNAs (15):
mmu-miR-200b-3p, mmu-miR-200c-3p, mmu-miR-329-3p, mmu-miR-362-3p, mmu-miR-429-3p, mmu-miR-452-5p, mmu-miR-463-5p, mmu-miR-466f-3p, mmu-miR-466f-5p, mmu-miR-466i-3p, mmu-miR-466n-3p, mmu-miR-466q, mmu-miR-467f, mmu-miR-669c-3p, mmu-miR-669e-3p
